# PMC10134333-CAM4-12-8445-s002.docx-0-ABL1 ABL1

Organism: Homo sapiens
Source: Enrichr library Rummagene kinases
Set type: gene sets mined from supplementary tables of open-access papers
Resource: https://rummagene.com/

Genes (19):
ARID2, BRCA1, CD79A, CIC, DDR2, ERBB3, FANCE, FLT3, GPC3, IDH2, KDR, MAP3K1, MSH6, NFKBIA, PDGFRA, PTCH1, SETD2, SRC, TSC2

Study: PMC10134333
